Organism: Homo sapiens
Source: DSigDB
Evidence: approved drug, ChEMBL activity

Targets (11):
- AKT1 (AKT serine/threonine kinase 1)
- CYP1A2 (cytochrome P450 family 1 subfamily A member 2)
- CYP2C19 (cytochrome P450 family 2 subfamily C member 19)
- CYP2C9 (cytochrome P450 family 2 subfamily C member 9)
- CYP2D6 (cytochrome P450 family 2 subfamily D member 6 (gene/pseudogene))
- CYP3A4 (cytochrome P450 family 3 subfamily A member 4): Potency 10000.0 nM
- EHMT2 (euchromatic histone lysine methyltransferase 2): Potency 15848.9 nM
- IDH1 (isocitrate dehydrogenase (NADP(+)) 1): Potency 7307.8 nM; Potency 18356.4 nM
- RORC (RAR related orphan receptor C): Potency 4730.8 nM
- SMN2 (survival of motor neuron 2, centromeric): Potency 15848.9 nM
- VDR (vitamin D receptor): Potency 50118.7 nM

Compound: lovastatin
